Organism: Homo sapiens
Source: Enrichr library DisGeNET
Set type: genes associated with a disease
Resource: https://www.disgenet.org

Genes (30):
CIITA, PRPS1, NAGLU, CREBBP, ARSB, IL11, LEPR, PLG, RFX5, KATNIP, GLB1, OFD1, CD14, DOCK8, GNS, COG4, HGSNAT, DCLRE1C, SIGLEC1, RFXAP, JAK3, ADA, RFXANK, GALNS, EP300,
CXCR4, SGSH, PNP, STAT1, LEP

Gene list: Recurrent upper respiratory tract infection
